Set: Nucleus ambiguus
Species: Mus musculus
Database: Enrichr library Allen Brain Atlas
Set type: genes expressed above or below the brain average in a brain structure
Resource: http://www.brain-map.org/

Up-regulated or higher (301):
Aanat, Aass, Abhd11, Acbd3, Accs, Acr, Acrbp, Actbl2, Adam9, Adamts14, Adamts2, Adamts3, Aen, AKR1C3, Alms1, Als2cl, Ano4, Apoa4, Ar, Arhgap22, Arpc1b, Asb6, Asb9, Aste1, Atic,
Atp1b4, Axin1, Bbs7, Bckdk, Bcl3, Bfsp1, Bhmt2, Bicdl1, Bpifb6, Btnl9, C10ORF2, C16ORF54, C1ORF234, C4ORF51, C5ORF28, C7ORF31, C9ORF173, Calcr, Caskin2, Cass4, Cavin1, Ccdc34, Ccdc83, Ccl1, Ccne2,
Ccs, Cd151, Cd300lf, Cd79b, Cdcp2, Cdkl4, Cdx2, Cep164, Chmp1b, Chpf, Cisd2, Clec11a, CMTM2, Cnn1, Col14a1, Col6a6, Colec10, Cops3, Coq10b, Cpne1, Cxcl10, Cyp24a1, Dbh, Dbp, Dcaf15,
Dcn, Dctd, Dlx2, Dnai7, Dnmt3a, Dock8, Dusp28, Dynlt2b, Eda2r, Edn3, Eif4b, Elovl2, Engase, Fam169a, FAM90A1, Fance, Fez2, Fgf15, Fgf21, Fgfr4, Foxl1, Galnt12, Galr2, Gfi1, Gfi1b,
Gfus, Ghrh, Ghsr, Gja3, Glb1l, Glt1d1, Gne, Golt1b, Gpha2, Gpr157, Gsc, Gsdmd, Gsdme, Gstm3, Hal, Hand1, Hapln1, Hars1, Hcrtr1, Hebp2, Herc6, HLA-A, Hmgxb3, Hmx1, Homer3,
Hoxc11, Il16, Il18bp, Il4ra, Il7, Insl5, Irf6, Isg15, Itgax, Itgb1bp2, Itgb4, Itpripl1, Kank1, Kcnk18, Khk, KIAA0430, Klhl24, Klrg2, Krt28, Lats1, Letmd1, Lims1, Lipe, Lmln, Lmo2,
Lrrc69, Lrsam1, Lsm3, Lsp1, Lss, Lyzl6, Mall, Map3k11, Marveld2, Mcc, Mettl14, Mfsd1, Mmrn2, Mob3c, Mrps21, Msh2, Mvk, Myb, Myo1g, Nccrp1, Nrf1, Nfe2l2, Nod1, Myc, Nr1h3,
Nr2c2ap, Nrg4, Nsun5, Nt5c1b, Nxnl2, Or13g1, Or4c3, P2rx3, P2ry14, Pak2, Palb2, Parp16, Pdilt, Pex14, Pfdn2, Pigk, Pigx, Pik3cg, Pilra, Pilrb1, Pkp1, Pms1, Poc1b, Popdc3, Ppargc1b,
Pram1, Prkab1, Prrx2, Prss37, Prss41, Pspn, Pter, Ptgr1, Qtrt2, Rab32, Rad17, Rbm11, Rbms1, Reep4, Rfk, Rgs19, Rgsl1, Rhbdd1, Rin2, Rnf168, Rpap1, Rrp12, Rtkn2, Samd3, Scn9a,
Sdr16c5, Sema4a, Senp8, Serpinb2, Setbp1, Sgca, Sh2b2, Shroom1, Siah3, Sit1, Skap1, Slbp, Slc11a2, Slc15a5, Slc22a15, Slc24a1, Smo, Smpx, Snx20, Spata16, Spata9, Srms, Srpk3, Stbd1, Stc2,
Stk32b, Syk, Synrg, Syt15, Sytl5, Tacr2, Tap1, Tas1r1, TAS2R1, Tbck, Tek, Tfb1m, Tgif2lx1, Thada, Tigd4, Tirap, Tk1, Tmed1, Tmem80, Tmprss5, Tnfrsf1a, Tnni3, Top2a, Topbp1, TP53BP2,
Trex2, Trip4, Tsc22d4, Tyms, Tyw2, Urb2, Utf1, Utp6, Vac14, Veph1, Vwa2, Wdfy4, Wdr5b, Wnt10b, Wnt2b, Xirp2, Xkr9, Zfp1, Zfp24, Zfp511, Zfp618, Zmpste24, ZNF384, ZNF444, ZNF519,
ZNF559-ZNF177

Down-regulated or lower (300):
Ddx3x, Phf13, Unc5d, Acp3, Cnga2, Gtf2a1, Armc10, Tjp2, C17ORF98, C7ORF25, Pdzd4, Thsd1, Fcsk, Ddx31, Cntrob, Plagl1, Zfp207, Lama5, Eef1g, Krt24, Lag3, Adcy6, ZNF397, Tdp1, Gabra1,
Pisd, Arfgap2, Armc1, Ndel1, Cxcl14, P3h3, Bcl9, Nlrp2, AKR1C4, Ncoa3, Slc15a3, Bex4, Gpr132, Pip4k2c, Olah, A3galt2, Ero1a, C1qc, Cul2, Rpp40, Itgb8, Smad2, Sidt2, C2ORF57, Trip11,
Stxbp3, Hephl1, Gkn2, Rln1, Tbc1d13, Abi1, Stx5a, Abhd15, Mettl25b, Alas1, Prrg3, Chrac1, Hoxa7, Hif3a, Dlk2, Rtl6, Setdb1, Sash3, Cbx7, Ccnyl1, Aqp3, Smarcc2, C2ORF72, Snrnp35, Spmap2l,
Slc26a1, Vrk1, Rsbn1, ZNF644, Banf2, Ift38, Ugt2b5, Gpx8, Igsf5, Zfp551, Large2, Sbds, Srek1, Micos10, Rhobtb2, Casp7, Eps8l2, Tram1, Foxf2, Grip1, Tef, Tril, Cdc23, Setx, Nucks1,
Mmp8, Plk5, Tfap2c, Hnrnpk, Ccdc117, Grk3, Shox2, Epor, Cstf3, Dhx16, Cul1, Oxnad1, Ier3ip1, Acox1, Fndc8, Trappc9, Cfi, Mdm4, Dpy19l3, Cldn8, Unc93a, Xrra1, Slc5a9, Pdcd1, Fam47c,
Sec63, Pign, Gtse1, Hsh2d, Slc39a1, Lamb1, Chac2, Lrch2, Thap4, ZNF648, Ccdc28a, Pprc1, Cyp11a1, Fshr, Adgrd1, Sult1c2, Adnp2, Shc2, Srpx2, Golga2, Armc5, Mpv17l2, Arl6ip5, Or10w1, Syne2,
Bmp2, Appl2, Spg21, Banp, Itgad, Cfb, Gsg1, Ptges2, Ndufb11, St6gal1, Cnpy4, Kcnk15, Sap30bp, ZNF280B, Ugt1a1, Ifit1bl2, C1ORF54, Mrpl2, Kdm4b, Pigl, Evc, Ss18, Prdm14, Arhgap42, Mfrp,
Ppp1r11, Rars2, Smox, Ifitm5, Spata2, Cyld, Rictor, Whr1, Chst3, Man1a2, Pf4, Srsf6, Gda, Ctdspl, Slc1a3, Rnf141, Galc, Or9a2, Tab2, Ilk, Stk38, Apip, Ring1, Magee2, Tmem212,
Rbbp7, Chd3, Fyn, Dnajc4, Rhbdl1, Lrwd1, Dydc2, Sh3gl3, Tbc1d20, Spcs1, Ythdf3, Sergef, Psme1, Katnal1, Cpxm2, Gdf2, Rflnb, Rfwd3, Bbs9, Tfcp2l1, Ahctf1, Krt40, C11ORF96, Efcab5, Ctsf,
Tubgcp5, Nr2f1, Rarg, Uap1l1, KRTAP13-2, Plekhg6, Sspn, Amotl2, Csf2ra, Sack1c, Mbd6, As3mt, Usp4, Parp8, Ptprn2, KIAA1467, Dntt, Tfap2d, Sh3kbp1, Sar1a, Senp2, Cst11, Scgb3a2, Klk5, Ctdsp2,
Dnm1, Upk3a, Rpgr, Ednrb, Pank3, COMMD3-BMI1, MRGPRX4, Prdm9, Pigyl, Garin1b, Wnt16, Xylt2, Psmg3, Mnd1, Prss57, Kmt5b, Hacl2, Snai1, Arid4a, Pnliprp2, ZNF334, Mettl8, Snx15, C6ORF120, Macroh2a1,
Vtn, Anapc16, Pkp4, Slco2a1, Arfgap3, Clp1, Chchd5, Plaur, Ugt2a2, Wls, Gpr3, Cpsf7, Snx33, Utp23, Tsku, Pglyrp1, Tafa2, Alg3, Tgfb1, Pdx1, Fuca1, Vps37d, Exosc10, Zfp664, Grm6
